Organism: Homo sapiens
Source: Enrichr library Rare Diseases GeneRIF Gene Lists
Set type: genes associated with a disease
Resource: https://www.ncbi.nlm.nih.gov/gene/about-generif

Genes (55):
- ABCA1 (ATP binding cassette subfamily A member 1)
- ADRB2 (adrenoceptor beta 2)
- C3 (complement C3)
- C5 (complement C5)
- CCL11 (C-C motif chemokine ligand 11)
- CCN2 (cellular communication network factor 2)
- CCR2 (C-C motif chemokine receptor 2)
- CCR3 (C-C motif chemokine receptor 3)
- CCR5 (C-C motif chemokine receptor 5)
- CD14 (CD14 molecule)
- CSF2 (colony stimulating factor 2)
- CTLA4 (cytotoxic T-lymphocyte associated protein 4)
- CXCL12 (C-X-C motif chemokine ligand 12)
- CXCL8 (C-X-C motif chemokine ligand 8)
- FOXP3 (forkhead box P3)
- HBB (hemoglobin subunit beta)
- HIF1A (hypoxia inducible factor 1 subunit alpha)
- HLA-B (major histocompatibility complex, class I, B)
- HLA-C (major histocompatibility complex, class I, C)
- HLA-DQB1 (major histocompatibility complex, class II, DQ beta 1)
- HLA-DRB1 (major histocompatibility complex, class II, DR beta 1)
- HP (haptoglobin)
- ICAM1 (intercellular adhesion molecule 1)
- IL10 (interleukin 10)
- IL13 (interleukin 13)
- IL17A (interleukin 17A)
- IL1A (interleukin 1 alpha)
- IL1B (interleukin 1 beta)
- IL4 (interleukin 4)
- IL4R (interleukin 4 receptor)
- IL5RA (interleukin 5 receptor subunit alpha)
- IL6 (interleukin 6)
- IL9 (interleukin 9)
- KIR2DL2 (killer cell immunoglobulin like receptor, two Ig domains and long cytoplasmic tail 2)
- KIR2DL3 (killer cell immunoglobulin like receptor, two Ig domains and long cytoplasmic tail 3)
- KLRC2 (killer cell lectin like receptor C2)
- LTA (lymphotoxin alpha)
- LTC4S (leukotriene C4 synthase)
- MBL2 (mannose binding lectin 2)
- MIR155 (microRNA 155)
- MIR184 (microRNA 184)
- MMP7 (matrix metallopeptidase 7)
- MMP9 (matrix metallopeptidase 9)
- MS4A2 (membrane spanning 4-domains A2)
- NOS2 (nitric oxide synthase 2)
- NOS3 (nitric oxide synthase 3)
- S100A7 (S100 calcium binding protein A7)
- SCGB1A1 (secretoglobin family 1A member 1)
- SELE (selectin E)
- SELP (selectin P)
- TCF7 (transcription factor 7)
- TGFB1 (transforming growth factor beta 1)
- TLR2 (toll like receptor 2)
- TNF (tumor necrosis factor)
- VDR (vitamin D receptor)

Set: Trachoma
